Organism: Mus musculus
Source: miEAA, GO Annotations indirect mature

microRNAs (14):
mmu-miR-125a-5p, mmu-miR-125b-5p, mmu-miR-139-5p, mmu-miR-185-5p, mmu-miR-3108-5p, mmu-miR-3473a, mmu-miR-3473c, mmu-miR-351-5p, mmu-miR-466b-3p, mmu-miR-466c-3p, mmu-miR-466p-3p, mmu-miR-5098, mmu-miR-582-5p, mmu-miR-882

microRNA set: positive regulation of endopeptidase activity (GO:0010950)
